Transcription factor: ZNF835 (zinc finger protein 835)
Species: Homo sapiens
Database: DoRothEA, low-confidence levels D and E
Confidence scale: A (highest, curated) to E (lowest, predicted from motifs or co-expression)

Confidence E, positive mode of regulation (169):
THAP8 SMUG1 TRIM65 TMEM203 R3HCC1 ZBED8 VPS72 CEP250 LMAN2L SOX12 DPF2 NTHL1 BEND5 PATZ1 LYL1 ZFP82 ZNF501 KLHL33 CCDC8 PLPP7 HIRIP3 DEMA1 CTF1 SMO SKIDA1
PNMA8B DOK1 OGG1 FOSL1 MTNAP1 NME6 ZNF775 ZNF319 SLC27A1 CPTP ZNF70 THAP11 ZNF879 BRF2 EHMT2 SLC46A1 SLC29A3 PRR12 ZNF646 FAM217B BCDIN3D ZNF74 SALL2 ZC3HC1 ZSWIM3
KLHL22 ASTE1 PKN1 JRK ZNF582 TCEANC RNF220 WDCP HSPA1L CZIB ZNF691 SIX5 ZNF526 ABCD1 ZNF205 ZNF768 ZNF599 ATP1B3 PIP4K2B TNFSF12 KIAA2013 C22orf39 OCEL1 RIC8B KAT14
ARMC7 CCDC106 ABHD8 PXMP4 ZNF30 ZNF71 AMIGO1 KBTBD6 DNALI1 VPS37D ZNF285 MVB12B ZC3H10 ZNF425 TAB1 KCTD21 CNPY4 PYGO2 ZNF853 DIS3L RUNX1T1 SNPH AGPAT1 ELL2 THAP3
TMEM223 BRD3OS FOXRED2 ZNF503 MAGEE1 ZNF619 RNASEH2C CCDC121 ZSCAN21 ZNF382 TBC1D13 CHST10 XKR8 JADE2 ZSWIM1 TMEM25 ZSCAN26 NAIF1 SIRT4 B4GALT1 ZNF574 B4GAT1 KBTBD7 ST3GAL2 DTX3
CCDC51 ALKBH4 C11orf68 PARS2 IRF2BP1 ZNF329 ZNF696 BATF2 DYRK1B C3orf18 CCDC89 ZNF174 KCTD2 ZNF32 ZSCAN2 PEX12 LRRC47 PIGV CCDC102A PPP1R26 ZFP64 SYNGR1 C19orf44 ZKSCAN4 SH3BP5L
DFFB ZNF607 CHST12 ZNF786 ARMCX2 FAM50B DFFA TIGD5 CCDC127 GEMIN6 BOLA1 ZBTB3 AMER1 ZSWIM9 ZNF2 AREG TMEM169 COG8 LLGL1
